# sister chromatid segregation defective early emb WBPhenotype:0000772

Organism: Caenorhabditis elegans
Source: WormEnrichr library Phenotypes WormBase 2018
Set type: genes associated with a phenotype

Genes (91):
- air-2 (Aurora/IPL1-related protein kinase 2)
- bbs-4 (BBSome complex member bbs-4)
- bir-1 (Chromosomal passenger complex protein bir-1)
- C29E4.12 (Protein FMC1 homolog)
- C49C8.6 (uncharacterized protein)
- capg-2 (CAP-G condensin subunit)
- cdc-6 (Cell division control protein)
- cdl-1 (Histone RNA hairpin-binding protein)
- cdt-1 (CDT1 Geminin-binding domain-containing protein)
- cin-4 (DNA topoisomerase-like protein cin-4)
- col-84 (Nematode cuticle collagen N-terminal domain-containing protein)
- csc-1 (Chromosome segregation and cytokinesis defective protein 1)
- cyb-3 (G2/mitotic-specific cyclin-B3)
- eif-3.B (Eukaryotic translation initiation factor 3 subunit B)
- evl-18 (Cell division control protein 45 homolog)
- F34D10.3 (Serpentine Receptor, class E (Epsilon))
- F58A4.6 (DUF4807 domain-containing protein)
- hars-1 (Histidine--tRNA ligase)
- hcp-3 (Histone H3-like centromeric protein hcp-3)
- hcp-4 (HoloCentric chromosome binding Protein)
- hcp-6 (Condensin-2 complex subunit hcp-6)
- his-1 (Histone H4)
- his-11 (Histone H2B 1)
- his-15 (Histone H2B 1)
- his-17 (Histone H3)
- his-18 (Histone H4)
- his-19 (Histone H2A)
- his-2 (Histone H3)
- his-20 (Histone H2B 2)
- his-21 (Histone H2A)
- his-22 (Histone H2B 2)
- his-27 (Histone H3)
- his-28 (Histone H4)
- his-3 (Histone H2A)
- his-31 (Histone H4)
- his-35 (Histone H2A)
- his-38 (Histone H4)
- his-39 (Histone H2A/H2B/H3 domain-containing protein)
- his-4 (Histone H2B 2)
- his-40 (Histone H3)
- his-44 (Histone H2B 1)
- his-46 (Histone H4)
- his-47 (Histone H2A)
- his-48 (putative histone H2B 4)
- his-49 (Histone H3)
- his-5 (Histone H4)
- his-50 (Histone H4)
- his-51 (Histone H2A)
- his-52 (Histone H2B 2)
- his-53 (Histone H2A)
- his-54 (Histone H2B 2)
- his-56 (Histone H4)
- his-57 (Histone H2A)
- his-58 (putative histone H2B 4)
- his-6 (Histone H3)
- his-60 (Histone H4)
- his-61 (Histone H2A)
- his-62 (putative histone H2B 4)
- his-63 (Histone H3)
- his-64 (Histone H4)
- his-65 (Histone H2A)
- his-66 (putative histone H2B 4)
- his-67 (Histone H4)
- his-68 (Histone H2A)
- his-7 (Histone H2A)
- his-8 (Histone H2B 2)
- htp-1 (HORMA domain-containing protein)
- kle-2 (Condensin-2 complex subunit kle-2)
- knl-1 (Outer kinetochore KNL1 complex subunit knl-1)
- lig-1 (DNA ligase 1)
- mcm-2 (DNA replication licensing factor MCM2)
- mcm-3 (DNA replication licensing factor MCM3)
- mcm-5 (DNA replication licensing factor mcm-5)
- mcm-6 (DNA replication licensing factor mcm-6)
- mcm-7 (DNA replication licensing factor MCM7)
- mix-1 (Mitotic chromosome and X-chromosome-associated protein mix-1)
- mog-5 (putative pre-mRNA-splicing factor ATP-dependent RNA helicase mog-5)
- npp-3 (Nuclear Pore complex Protein)
- pcn-1 (Proliferating cell nuclear antigen)
- pri-1 (DNA primase small subunit)
- rfc-1 (Replication factor C subunit 1)
- rnr-1 (Ribonucleoside-diphosphate reductase large subunit)
- rnr-2 (Ribonucleoside-diphosphate reductase small chain)
- rpa-1 (putative replication factor A 73 kDa subunit)
- rpt-6 (26S proteasome regulatory subunit 8)
- scc-3 (Cohesin subunit scc-3)
- smc-4 (Structural maintenance of chromosomes protein 4)
- top-2 (DNA topoisomerase 2 top-2)
- twk-26 (Potassium channel domain-containing protein)
- W02D9.2 (Protein YIPF)
- Y71H2B.2 (Phosphorylated adapter RNA export protein)
